# membrane bending activity

Organism: Macaca mulatta
Source: Gene Ontology annotations
Aspect: molecular function
Evidence codes: IBA biological aspect of ancestor; IEA electronic annotation

The activity of bending or deforming a membrane. This activity can occur by multiple mechanisms including the insertion amphipathic domains into one or both leaflets.

Genes annotated directly (3):
- OPA1 (OPA1 mitochondrial dynamin like GTPase): enables, IEA
- TMEM33 (transmembrane protein 33): enables, IBA
- CHMP2A (charged multivesicular body protein 2A): enables, IEA

Identifier: GO:0180020
Parent terms: is a molecular_function
